PMC9454230-12943 2022 1646 MOESM2 ESM.xlsx-Sheet 1-EGFR-mediated EMT EGFR
Homo sapiens, Enrichr library Rummagene kinases

Study: PMC9454230
Set type: gene sets mined from supplementary tables of open-access papers
Resource: https://rummagene.com/

Genes (163):
BLM, DLK2, LIG1, SEC14L1, RNF149, MICAL1, HMGB3, CORO2B, KIF2C, SQSTM1, MCM10, HMGN3, RALB, CCP110, ADGRL2, LAMA3, DVL1, MND1, STMN1, CD44, MNS1, EIF5, CDCA8, PLK1, DDIT4,
RAC2, JUP, AHNAK2, SHC1, RBBP4, PTAFR, ITGB4, TRPS1, VAT1, PLEK2, TPGS2, DEPDC1B, MMP1, S100A11, LYPLA1, ERCC1, PXMP2, MCM7, WDR90, TYMS, PKP4, MSN, WNT7B, DCP2, KIF15,
TROAP, MTUS1, ITPR3, GTSE1, POMP, FOXM1, SLC35B4, RAD51AP1, TPX2, BLMH, GPSM2, MYBL2, NCEH1, PINK1, SH3KBP1, PLEKHG5, NCAPD2, ZC2HC1A, DGKA, USP31, BIRC5, CDC20, PEG10, GPR153, PPT1,
CDK1, PLEKHB2, TMSB10, IDS, MTF2, LIN52, MBNL3, MSRB3, HMGA1, PTK6, CHEK1, CCNB1, KIF20B, CAB39, TNNT1, ACADVL, TK1, NUF2, DVL1P1, PKD2, ATP2B4, SCARA3, SHANK2, GINS1, UBE2R2,
NEDD9, CILK1, MAPK6, TCF7L1, RAB3B, STRAP, DYNLT3, ZNF185, FKBP1A, NUP43, USP1, PLIN3, TIMELESS, PRELID2, CCDC34, TIMP1, CPAP, FSCN1, SEMA3D, GABBR2, UBE2H, LDHA, MAPK13, EHBP1, CCNB2,
MCM3, TACC3, MPV17, ZNF704, BAIAP2L1, PIGS, MAP3K3, FADD, FKBP1C, LAMB3, RAB11A, ASPH, CCNA2, PITPNC1, TRIM29, LAT2, PDE2A, NFIB, PDE7A, NUAK1, KCNK2, TMBIM1, INTU, SERPINE2, CCDC80,
RCCD1, FXYD5, FGFBP1, HMGB2, PRDM11, S100A10, CALB2, ACOT7, CDCA2, CPEB4, NT5E, SH3BGRL3, KIFC1
